Set: extrinsic component of vacuolar membrane (GO:0000306)
Species: Saccharomyces cerevisiae
Database: YeastEnrichr library GO Cellular Component 2018
Set type: genes annotated to a Gene Ontology cellular component

Genes (10):
- IML1 (GTPase-activating protein IML1)
- MTC5 (Mtc5p)
- NPR2 (nitrogen permease regulating protein NPR2)
- NPR3 (Npr3p)
- PEP3 (tethering complex subunit PEP3)
- RTC1 (Rtc1p)
- SEA4 (Sea4p)
- SEH1 (Seh1p)
- TCO89 (Tco89p)
- VAC14 (Vac14p)
